Organism: Bos taurus
Source: Gene Ontology annotations
Aspect: cellular component
Evidence codes: IBA biological aspect of ancestor; IEA electronic annotation

Genes annotated directly (1):
- ITGAL: part of, IBA; IEA

GO term: integrin alphaL-beta2 complex
An integrin complex that comprises one alphaL subunit and one beta2 subunit.
Identifier: GO:0034687
Synonyms: alphaL-beta2 integrin complex
Parent terms: is a integrin complex
